OAF (Homo sapiens): relations recorded in curated interaction databases

OAF interacts with ADAM18 (BioGRID) [PMID 33961781]; ARL4C (IntAct/BioGRID) [PMID 28514442, 33961781]; ASIC4 (BioGRID) [PMID 33961781]; ATP1B4 (IntAct/BioGRID) [PMID 26186194, 28514442]; BAGE2 (BioGRID) [PMID 33961781]; BOC (IntAct/BioGRID) [PMID 28514442, 33961781]; BRICD5 (BioGRID) [PMID 33961781]; BTLA (BioGRID) [PMID 33961781]; C1QTNF9B (BioGRID) [PMID 33961781]; CBLN4 (BioGRID) [PMID 33961781]; CCL22 (IntAct/BioGRID) [PMID 28514442, 33961781]; CD160 (BioGRID) [PMID 33961781]; CEACAM21 (IntAct/BioGRID) [PMID 26186194, 28514442, 33961781]; CFB (IntAct/BioGRID) [PMID 28514442]; CST11 (BioGRID) [PMID 33961781]; DKKL1 (IntAct/BioGRID) [PMID 28514442, 33961781]; EDN3 (BioGRID) [PMID 33961781]; EFNA2 (BioGRID) [PMID 33961781]; ELSPBP1 (BioGRID) [PMID 33961781]; EPDR1 (BioGRID) [PMID 33961781]; EPHA7 (IntAct/BioGRID) [PMID 28514442, 33961781]; F9 (IntAct/BioGRID) [PMID 28514442]; FAM174A (BioGRID) [PMID 33961781]; FCGR3B (BioGRID) [PMID 26186194, 33961781]; FCN3 (BioGRID) [PMID 33961781].
OAF interacts with FSTL4 (BioGRID) [PMID 33961781]; GPC1 (BioGRID) [PMID 27576135]; GRIN2C (BioGRID) [PMID 33961781]; HLA-DQB2 (BioGRID) [PMID 26186194]; IL5RA (BioGRID) [PMID 33961781]; ISLR (BioGRID) [PMID 33961781]; KLK5 (BioGRID) [PMID 33961781]; LCN9 (BioGRID) [PMID 33961781]; LY86 (BioGRID) [PMID 33961781]; LYPD1 (BioGRID) [PMID 33961781]; LYPD4 (IntAct/BioGRID) [PMID 28514442, 33961781]; MFAP4 (BioGRID) [PMID 33961781]; MSMB (BioGRID) [PMID 33961781]; NAAA (IntAct/BioGRID) [PMID 26186194, 28514442, 33961781]; NXPH3 (BioGRID) [PMID 33961781]; OIT3 (BioGRID) [PMID 33961781]; PDGFRA (BioGRID) [PMID 33961781]; PLA2G10 (IntAct/BioGRID) [PMID 28514442, 33961781]; SDF2L1 (BioGRID) [PMID 33961781]; SFTA2 (IntAct/BioGRID) [PMID 28514442, 33961781]; SIAE (IntAct/BioGRID) [PMID 26186194, 28514442]; SIRPD (BioGRID) [PMID 33961781]; SLURP1 (BioGRID) [PMID 33961781]; ST14 (BioGRID) [PMID 33961781]; ST3GAL4 (IntAct/BioGRID) [PMID 26186194, 28514442, 33961781].
OAF interacts with ST8SIA4 (IntAct/BioGRID) [PMID 28514442, 33961781]; TGOLN2 (BioGRID) [PMID 35696571]; TM2D3 (IntAct/BioGRID) [PMID 26186194, 28514442, 33961781]; TMEM106A (BioGRID) [PMID 33961781]; TMEM87A (BioGRID) [PMID 33961781]; TMPRSS13 (BioGRID) [PMID 33961781]; TNFSF11 (BioGRID) [PMID 33961781]; TRAC (IntAct/BioGRID) [PMID 26186194, 28514442, 33961781]; TRAV20 (BioGRID) [PMID 33961781]; TSHR (BioGRID) [PMID 33961781]; VEGFD (BioGRID) [PMID 26186194, 33961781].